GO term: alpha-(1->3)-fucosyltransferase activity
Species: Mus musculus
Database: Gene Ontology annotations
Description: Catalysis of the transfer of an L-fucosyl group from GDP-beta-L-fucose to an acceptor molecule to form an alpha-(1->3) linkage.
Identifier: GO:0046920
Synonyms: alpha(1,3)-fucosyltransferase activity; alpha-(1,3)-fucosyltransferase activity; alpha-1,3-fucosyltransferase activity
Parent terms: is a fucosyltransferase activity
Child terms with annotated genes: 4-galactosyl-N-acetylglucosaminide 3-alpha-L-fucosyltransferase activity (3)
Aspect: molecular function
Evidence codes: IBA biological aspect of ancestor; IDA direct assay; IEA electronic annotation; IMP mutant phenotype; ISO sequence orthology; ISS sequence or structural similarity

Genes annotated directly (5):
- Fut7 (fucosyltransferase 7): enables, IDA PMID:11485743; ISS; ISO; IEA
- Pofut3 (protein O-fucosyltransferase 3): enables, IDA PMID:23986452; IEA; IBA
- Fut4 (fucosyltransferase 4): enables, IDA PMID:11485743; ISO; IEA
- Fut9 (fucosyltransferase 9): enables, IDA PMID:15364956; IMP (part of N-glycan processing; part of oligosaccharide biosynthetic process) PMID:23986452; IEA; ISO
- Pofut4 (protein O-fucosyltransferase 4): enables, IEA; IBA
